Organism: Mus musculus
Source: MSigDB 2026.2.Mm, GO cellular component

Members (24):
- Col24a1 (collagen, type XXIV, alpha 1)
- Col11a2 (collagen, type XI, alpha 2)
- Col8a2 (collagen, type VIII, alpha 2)
- Col1a2 (collagen, type I, alpha 2)
- Col27a1 (collagen, type XXVII, alpha 1)
- Col26a1 (collagen, type XXVI, alpha 1)
- Col20a1 (collagen, type XX, alpha 1)
- Col9a2 (collagen, type IX, alpha 2)
- Col8a1 (collagen, type VIII, alpha 1)
- Col3a1 (collagen, type III, alpha 1)
- Col11a1 (collagen, type XI, alpha 1)
- Col5a1 (collagen, type V, alpha 1)
- Col12a1 (collagen, type XII, alpha 1)
- Col2a1 (collagen, type II, alpha 1)
- Col14a1 (collagen, type XIV, alpha 1)
- Col22a1 (collagen, type XXII, alpha 1)
- Col1a1 (collagen, type I, alpha 1)
- Col5a3 (collagen, type V, alpha 3)
- Col16a1 (collagen, type XVI, alpha 1)
- Col5a2 (collagen, type V, alpha 2)
- Col10a1 (collagen, type X, alpha 1)
- Lum (lumican)
- Col9a1 (collagen, type IX, alpha 1)
- Col9a3 (collagen, type IX, alpha 3)

Gene list: GOCC_COLLAGENOUS_COMPONENT_OF_INTERSTITIAL_MATRIX
collagenous component of interstitial matrix
Exact source: GO:0140152
